GO term: regulation of phagocytosis
Species: Homo sapiens
Database: Gene Ontology annotations
Description: Any process that modulates the frequency, rate or extent of phagocytosis, the process in which phagocytes engulf external particulate material.
Identifier: GO:0050764
Parent terms: is a regulation of endocytosis
Regulates: regulates phagocytosis
Child terms with annotated genes: negative regulation of phagocytosis (19); positive regulation of phagocytosis (76); regulation of phagocytosis, engulfment (15); regulation of apoptotic cell clearance (10)
Aspect: biological process
Evidence codes: IC inferred by curator; IDA direct assay; IEA electronic annotation; IMP mutant phenotype; ISS sequence or structural similarity

Genes annotated directly (9):
- SYK (spleen associated tyrosine kinase): involved in, ISS; IEA
- SCARB1 (scavenger receptor class B member 1): involved in, IC PMID:9211901
- LETMD1 (LETM1 domain containing 1): involved in, IMP PMID:31980577
- HCK (HCK proto-oncogene, Src family tyrosine kinase): involved in, IMP PMID:11904303
- PTPRC (protein tyrosine phosphatase receptor type C): involved in, IDA (occurs in mature neutrophil) PMID:12100025
- FGR (FGR proto-oncogene, Src family tyrosine kinase): involved in, ISS; IEA
- ITGAV (integrin subunit alpha V): involved in, IDA PMID:10570297
- SPHK1 (sphingosine kinase 1): involved in, ISS; IEA
- SYT7 (synaptotagmin 7): involved in, ISS

Further genes annotated to more specific terms (92):
- ABCA7 (ATP binding cassette subfamily A member 7)
- ADIPOQ (adiponectin, C1Q and collagen domain containing)
- AHSG (alpha 2-HS glycoprotein)
- ALOX15 (arachidonate 15-lipoxygenase)
- ANO6 (anoctamin 6)
- APOA1 (apolipoprotein A1)
- APOA2 (apolipoprotein A2)
- APPL1 (adaptor protein, phosphotyrosine interacting with PH domain and leucine zipper 1)
- APPL2 (adaptor protein, phosphotyrosine interacting with PH domain and leucine zipper 2)
- ARAP1 (ArfGAP with RhoGAP domain, ankyrin repeat and PH domain 1)
- AZU1 (azurocidin 1)
- BTK (Bruton tyrosine kinase)
- C2 (complement C2)
- C3 (complement C3)
- C4A (complement C4A (Chido/Rodgers blood group))
- C4B (complement C4B (Chido/Rodgers blood group))
- CALR (calreticulin)
- CAMK1D (calcium/calmodulin dependent protein kinase ID)
- CCL2 (C-C motif chemokine ligand 2)
- CD300A (CD300a molecule)
- CD300LF (CD300 molecule like family member f)
- CD47 (CD47 molecule)
- CD5L (CD5 molecule like)
- CFB (complement factor B)
- CFP (complement factor properdin)
- CLEC7A (C-type lectin domain containing 7A)
- COLEC10 (collectin subfamily member 10)
- COLEC11 (collectin subfamily member 11)
- CSK (C-terminal Src kinase)
- CYBA (cytochrome b-245 alpha chain)
- DOCK2 (dedicator of cytokinesis 2)
- DYSF (dysferlin)
- F2RL1 (F2R like trypsin receptor 1)
- FCGR1A (Fc gamma receptor Ia)
- FCGR1BP (Fc gamma receptor Ib, pseudogene)
- FCGR2A (Fc gamma receptor IIa)
- FCGR2B (Fc gamma receptor IIb)
- FCGR2C (Fc gamma receptor IIc (gene/pseudogene))
- FCN1 (ficolin 1)
- FCN2 (ficolin 2)
- FCN3 (ficolin 3)
- FPR2 (formyl peptide receptor 2)
- GAS6 (growth arrest specific 6)
- GATA2 (GATA binding protein 2)
- HMGB1 (high mobility group box 1)
- IFNG (interferon gamma)
- IL15 (interleukin 15)
- IL15RA (interleukin 15 receptor subunit alpha)
- IL2RB (interleukin 2 receptor subunit beta)
- IL2RG (interleukin 2 receptor subunit gamma)
- ITGA2 (integrin subunit alpha 2)
- LMAN2 (lectin, mannose binding 2)
- LYAR (Ly1 antibody reactive)
- MASP1 (MBL associated serine protease 1)
- MASP2 (MBL associated serine protease 2)
- MBL2 (mannose binding lectin 2)
- MERTK (MER proto-oncogene, tyrosine kinase)
- MIR17 (microRNA 17)
- MIR181B1 (microRNA 181b-1)
- MIR183 (microRNA 183)
- MIR20A (microRNA 20a)
- MYO18A (myosin XVIIIA)
- NCKAP1L (NCK associated protein 1 like)
- PIP4P2 (phosphatidylinositol-4,5-bisphosphate 4-phosphatase 2)
- PLA2G5 (phospholipase A2 group V)
- PLCG2 (phospholipase C gamma 2)
- PLSCR1 (phospholipid scramblase 1)
- PRKACA (protein kinase cAMP-activated catalytic subunit alpha)
- PRTN3 (proteinase 3)
- PTPRJ (protein tyrosine phosphatase receptor type J)
- PYCARD (PYD and CARD domain containing)
- RAB27A (RAB27A, member RAS oncogene family)
- RAB31 (RAB31, member RAS oncogene family)
- RACK1 (receptor for activated C kinase 1)
- RAP1A (RAP1A, member of RAS oncogene family)
- SFTPD (surfactant protein D)
- SIRPA (signal regulatory protein alpha)
- SIRPB1 (signal regulatory protein beta 1)
- SIRPG (signal regulatory protein gamma)
- SLC11A1 (solute carrier family 11 member 1)
- SNX3 (sorting nexin 3)
- SOD1 (superoxide dismutase 1)
- SPACA3 (sperm acrosome associated 3)
- STAP1 (signal transducing adaptor family member 1)
- STAT3 (signal transducer and activator of transcription 3)
- SYT11 (synaptotagmin 11)
- TGFB1 (transforming growth factor beta 1)
- TGM2 (transglutaminase 2)
- TLR2 (toll like receptor 2)
- TREM2 (triggering receptor expressed on myeloid cells 2)
- TUB (TUB bipartite transcription factor)
- TULP1 (TUB like protein 1)
